Organism: Xenopus laevis
Source: Gene Ontology annotations
Aspect: cellular component
Evidence codes: IEA electronic annotation

Genes annotated directly (2):
- mphosph10.L (M-phase phosphoprotein 10 (U3 small nucleolar ribonucleoprotein) L homeolog): part of, IEA
- imp4.S (IMP4, U3 small nucleolar ribonucleoprotein S homeolog): part of, IEA

GO term: Mpp10 complex
A protein complex that forms a subcomplex of the 90S preribosome. In S. cerevisiae, it is composed of Mpp10p, Imp3p and Imp4p.
Identifier: GO:0034457
Parent terms: is a nuclear protein-containing complex; part of nucleolus; part of 90S preribosome
